Gene list: anchoring
Organism: Homo sapiens
Source: Harmonizome dataset Phosphosite Textmining Biological Term Annotations
Set type: biological term
Association: protein-biological term associations by occurrence of biological term in abstracts of publications describing phosphosite on protein
Measurement: association by text-mining
Interacting selectively and non-covalently with both a protein or protein complex and a membrane, in order to maintain the localization of the protein at a specific location on the membrane. (Gene Ontology, GO_0043495)

Genes (75):
- RYR2 (ryanodine receptor 2)
- EZR (ezrin)
- KCNK18 (potassium two pore domain channel subfamily K member 18)
- PRKACA (protein kinase cAMP-activated catalytic subunit alpha)
- MAPK3 (mitogen-activated protein kinase 3)
- GKAP1 (G kinase anchoring protein 1)
- AKAP13 (A-kinase anchoring protein 13)
- PRKAR2A (protein kinase cAMP-dependent type II regulatory subunit alpha)
- MARS1 (methionyl-tRNA synthetase 1)
- PKN1 (protein kinase N1)
- DCTN6 (dynactin subunit 6)
- MAPK4 (mitogen-activated protein kinase 4)
- DLG2 (discs large MAGUK scaffold protein 2)
- GRIA2 (glutamate ionotropic receptor AMPA type subunit 2)
- HDAC5 (histone deacetylase 5)
- KCNJ4 (potassium inwardly rectifying channel subfamily J member 4)
- ADRB1 (adrenoceptor beta 1)
- PRKCB (protein kinase C beta)
- PRKD1 (protein kinase D1)
- POU3F2 (POU class 3 homeobox 2)
- RPS6KA2 (ribosomal protein S6 kinase A2)
- SYN1 (synapsin I)
- ADCY8 (adenylate cyclase 8)
- MAPK1 (mitogen-activated protein kinase 1)
- AKT1 (AKT serine/threonine kinase 1)
- MSN (moesin)
- GRID2 (glutamate ionotropic receptor delta type subunit 2)
- TRPV1 (transient receptor potential cation channel subfamily V member 1)
- CKAP4 (cytoskeleton associated protein 4)
- GRIA1 (glutamate ionotropic receptor AMPA type subunit 1)
- ELK1 (ETS transcription factor ELK1)
- PLN (phospholamban)
- SLC9A3 (solute carrier family 9 member A3)
- DNM1L (dynamin 1L)
- AKAP1 (A-kinase anchoring protein 1)
- SMAD3 (SMAD family member 3)
- AKAP12 (A-kinase anchoring protein 12)
- HSPB6 (heat shock protein family B (small) member 6)
- GRIN2A (glutamate ionotropic receptor NMDA type subunit 2A)
- GPHN (gephyrin)
- SNAP25 (synaptosome associated protein 25)
- NOS1 (nitric oxide synthase 1)
- PRKCE (protein kinase C epsilon)
- KCNK2 (potassium two pore domain channel subfamily K member 2)
- NHERF4 (NHERF family PDZ scaffold protein 4)
- KCND2 (potassium voltage-gated channel subfamily D member 2)
- CAMK2G (calcium/calmodulin dependent protein kinase II gamma)
- CACNG2 (calcium voltage-gated channel auxiliary subunit gamma 2)
- RPS6KA1 (ribosomal protein S6 kinase A1)
- SCN2A (sodium voltage-gated channel alpha subunit 2)
- RBBP8 (RB binding protein 8, endonuclease)
- CEP55 (centrosomal protein 55)
- CSNK1D (casein kinase 1 delta)
- BSN (bassoon presynaptic cytomatrix protein)
- DRD2 (dopamine receptor D2)
- KCNQ4 (potassium voltage-gated channel subfamily Q member 4)
- CREB1 (cAMP responsive element binding protein 1)
- APC (APC regulator of Wnt signaling pathway)
- DAG1 (dystroglycan 1)
- AKAP9 (A-kinase anchoring protein 9)
- VIM (vimentin)
- BAD (BCL2 associated agonist of cell death)
- RTKN (rhotekin)
- AVPR2 (arginine vasopressin receptor 2)
- IQGAP2 (IQ motif containing GTPase activating protein 2)
- AANAT (aralkylamine N-acetyltransferase)
- GAD2 (glutamate decarboxylase 2)
- SRF (serum response factor)
- CACNA1C (calcium voltage-gated channel subunit alpha1 C)
- CAMK2D (calcium/calmodulin dependent protein kinase II delta)
- MIP (major intrinsic protein of lens fiber)
- GSK3B (glycogen synthase kinase 3 beta)
- PRKAR1A (protein kinase cAMP-dependent type I regulatory subunit alpha)
- PPP1R9B (protein phosphatase 1 regulatory subunit 9B)
- RHBG (Rh family B glycoprotein)
